hsa-miR-378c
Homo sapiens, ENCORI (starBase), predicted sites supported by Argonaute CLIP-seq

Targets (509):
ABAT, ABI2, ABL1, AC025165.3, AC118553.2, ACAP2, ACP1, ADAR, ADD2, ADGRE5, ADIPOR2, AFF4, AGK, AGO1, AHCTF1, AHNAK2, AHSA1, AKAP11, AKAP13, AL031708.1, AL035461.3, ALDH3A2, ALDH4A1, AMMECR1L, AMOT,
ANKRD52, ANP32E, AP1B1, AP2M1, AP5Z1, APLP2, ARHGAP11A, ARHGEF12, ARID1A, ARID5B, ARL10, ARL8B, ARMH3, ASL, ASPM, ATF6, ATG12, ATP2A2, ATP2B2, ATRN, ATXN7L3B, B3GALT6, BAZ1B, BCCIP, BEND4,
BHLHE40, BICRA, BLTP3A, BMP2, BRAF, BRD3, BRD4, BSN, C11orf87, C12orf43, C17orf58, C1orf116, C1orf21, C4orf46, CAB39, CALD1, CAMSAP3, CAND1, CAPRIN2, CARM1, CAVIN1, CBX3, CCDC93, CCR7, CDC23,
CDC42BPA, CDC50A, CDCA8, CDS2, CEBPG, CELSR3, CEP170B, CHAMP1, CHD9, CHPT1, CIZ1, CLOCK, CMYA5, CNOT6, COL6A2, COX15, CPD, CRAMP1, CREBRF, CRLF3, CRLS1, CSRNP3, CTNNA1, CTSF, CTTNBP2,
D2HGDH, DBF4, DBN1, DBNDD1, DCBLD2, DCK, DCTN5, DDAH1, DDI2, DDX3X, DDX6, DEDD, DFFA, DGCR2, DGCR8, DHX36, DLAT, DMXL2, DRC4, DYNC1LI2, DYRK1A, E2F2, EFNA5, EIF4E2, EIF4G3,
ELK4, ENSA, ENTPD6, ENTR1, EPHA7, ERGIC1, EYA3, FAM171B, FAM219B, FAM8A1, FBXL20, FGF12, FGFBP3, FKBP5, FKBP9, FLNA, FMNL3, FOSL1, FOSL2, FOXD1, FRS2, FYCO1, FZD5, GALNT3, GALNT6,
GATA2, GDAP1, GET1, GFPT1, GLOD4, GNA13, GNG12, GOLGA3, GPM6B, GPR180, GPT2, GSTA4, GUCD1, HACD2, HAPSTR1, HARS1, HERC2, HIC2, HIPK2, HIPK3, HIVEP3, HMGCS1, HNRNPA1, HOXB3, HSPA12A,
ICE2, IGF1R, IGF2BP1, IGFBP4, IL6ST, INHBB, INO80E, INTS4, IPO9, IRGQ, ISCA1, ITGA2, ITPRIPL2, ITSN1, JADE2, JPT2, KCNIP2, KCNJ10, KCNJ11, KDM5A, KDM5C, KLHL21, KLK4, KMT2A, KMT2D,
KMT2E, KMT5B, KNOP1, KPNA6, KPNB1, LDB3, LDLRAD2, LETM1, LIPG, LNPEP, LRRC20, LRRFIP2, MACROH2A1, MAFG, MAGI3, MAMLD1, MAP1B, MAPK1, MARCKS, MARK2, MBIP, MED26, MEF2D, MGAT5, MKLN1,
MLXIP, MMS19, MNT, MOCS1, MREG, MROH7-TTC4, MRPS16, MRTFB, MSI2, MSL2, MUC5B, MYO18A, MYO1B, NAA15, NAA60, NAPG, NCAPD2, NCAPG, NCEH1, NCOR2, NCR3LG1, NDFIP2, NECTIN1, NF1, NFAT5,
NFIX, NFX1, NHLRC2, NHSL3, NID1, NISCH, NKX3-1, NMNAT2, NR1H2, NR3C1, NRP1, NSG2, NT5DC1, NT5DC3, NT5E, NUAK2, NUB1, NUFIP2, NUMB, NUP155, NUP160, NUP210, NUP58, NYNRIN, ONECUT2,
ORAI1, OXA1L, PAFAH1B1, PAIP2, PAK1, PAK2, PAPOLA, PARD6G, PDCD7, PDIA4, PDIK1L, PDK1, PDS5A, PDXP, PEBP1, PEF1, PEG10, PGR, PHC1, PHC3, PHF20, PI4K2A, PIGS, PIK3R3, PIM2,
PINX1, PIP4K2A, PITPNA, PITPNM2, PLAGL2, PLEKHA2, PLEKHG5, PLEKHO2, PLOD1, PLPP2, PODXL, POGK, POLA2, POLR2C, POLR2D, POU2F1, PPARA, PPFIA2, PPP1R8, PRKAB1, PRKAR1A, PRKDC, PRRC2C, PSMD1, PTGES3,
PTK2, PTPN11, PTPRT, PUS7L, PVR, PWP1, PXN, RAB10, RAB13, RALGAPB, RAN, RANBP10, RAP1A, RAPGEF5, RAPH1, RBM14, RBM14-RBM4, RBM28, RBM4, RBM8A, RBMS1, RBX1, RC3H2, RCC2, RCN1,
RDH10, RDH11, REST, RFC1, RHBDD1, RIMS4, RIPOR1, RIT1, RLIG1, RMND5A, RNF168, RPL15, RPL23A, RPL31, RPN2, RPS6KA2, RREB1, RSL1D1, RTN3, SAMD1, SAR1B, SARM1, SBDS, SBF1, SCD,
SCML1, SCRG1, SDAD1, SEC63, SECISBP2L, SELENOT, SERINC1, SESTD1, SETD5, SFSWAP, SFT2D2, SFT2D3, SFXN5, SGCB, SHANK3, SKP1, SKP2, SLC25A13, SLC25A6, SLC29A1, SLC2A1, SLC31A1, SLC38A1, SLC39A9, SLC60A1,
SLC71A1, SLC7A1, SLC7A5, SLC7A6OS, SLF2, SMURF2, SNRNP70, SOBP, SOX6, SOX7, SPATA2, SPOPL, SRGAP1, SRRM1, SRSF2, SRSF3, SSH1, SSH2, STING1, STYX, SUCO, TACC1, TAF4, TAOK2, TBC1D16,
TBC1D20, TBCK, TBX3, TCF3, TCOF1, TENT4B, TFCP2L1, TGFBR3, TGFBRAP1, THUMPD1, TMEM167A, TMEM181, TMEM245, TMEM86A, TNRC6B, TNRC6C, TNS3, TOB2, TOLLIP, TOR1B, TRIM4, TRIM44, TSFM, TTC4, TTC5,
TUBA1A, TUBA1B, TUBA1C, TULP4, TWF1, UBE2W, UBL4A, UBR1, UCK1, UNG, USP38, USP53, VAMP2, VANGL1, VAT1L, VKORC1L1, VPS35, WARS1, WASL, WDCP, WDR75, WSB1, WSB2, WWTR1, XPNPEP3,
XPO5, XYLB, YWHAG, Z83844.2, ZBTB18, ZBTB20, ZBTB43, ZBTB5, ZC3H18, ZC3H7B, ZC3HAV1, ZC3HAV1L, ZCCHC24, ZDHHC2, ZDHHC9, ZER1, ZFP36L2, ZHX1, ZKSCAN1, ZMIZ2, ZNF134, ZNF189, ZNF207, ZNF213, ZNF317,
ZNF331, ZNF507, ZNF623, ZNF638, ZNF652, ZNF704, ZNF746, ZNF776, ZRANB1
